Gene list: GOBP_POSITIVE_REGULATION_OF_NUCLEOTIDE_METABOLIC_PROCESS
Species: Mus musculus
Database: MSigDB 2026.2.Mm, GO biological process
Description: positive regulation of nucleotide metabolic process
Exact source: GO:0045981

Members (50):
- Htr2a (5-hydroxytryptamine (serotonin) receptor 2A)
- Slc25a12 (solute carrier family 25 (mitochondrial carrier, Aralar), member 12)
- Bend3 (BEN domain containing 3)
- Arnt (aryl hydrocarbon receptor nuclear translocator)
- Vcp (valosin containing protein)
- Il4 (interleukin 4)
- Uchl1 (ubiquitin carboxy-terminal hydrolase L1)
- Ins1 (insulin I)
- Src (src proto-oncogene, non-receptor tyrosine kinase)
- Trem2 (triggering receptor expressed on myeloid cells 2)
- Zbtb20 (zinc finger and BTB domain containing 20)
- Mlxipl (MLX interacting protein-like)
- Gck (glucokinase)
- Adcy10 (adenylate cyclase 10)
- Hif1a (hypoxia inducible factor 1, alpha subunit)
- Gpd1 (glycerol-3-phosphate dehydrogenase 1 (soluble))
- Insr (insulin receptor)
- Ins2 (insulin II)
- Pid1 (phosphotyrosine interaction domain containing 1)
- Guca1a (guanylate cyclase activator 1a (retina))
- Myc (Myc proto-oncogene, bHLH transcription factor)
- Prkaa2 (protein kinase, AMP-activated, alpha 2 catalytic subunit)
- Stat3 (signal transducer and activator of transcription 3)
- Igf1 (insulin-like growth factor 1)
- Slc4a4 (solute carrier family 4 (anion exchanger), member 4)
- Psen1 (presenilin 1)
- Mlst8 (MTOR associated protein, LST8 homolog (S. cerevisiae))
- Mtor (mechanistic target of rapamycin kinase)
- Ndufc2 (NADH:ubiquinone oxidoreductase subunit C2)
- Nqo1 (NAD(P)H dehydrogenase, quinone 1)
- Gapdhs (glyceraldehyde-3-phosphate dehydrogenase, spermatogenic)
- Bcl2l1 (BCL2-like 1)
- Prkaa1 (protein kinase, AMP-activated, alpha 1 catalytic subunit)
- Tigar (Trp53 induced glycolysis regulatory phosphatase)
- Ifng (interferon gamma)
- Map2k1 (mitogen-activated protein kinase kinase 1)
- P2rx7 (purinergic receptor P2X, ligand-gated ion channel, 7)
- Adora2b (adenosine A2b receptor)
- Rptor (regulatory associated protein of MTOR, complex 1)
- Tafazzin (tafazzin, phospholipid-lysophospholipid transacylase)
- Pfkfb1 (6-phosphofructo-2-kinase/fructose-2,6-biphosphatase 1)
- App (amyloid beta precursor protein)
- Hnf1a (HNF1 homeobox A)
- Prkn (parkin RBR E3 ubiquitin protein ligase)
- Ppara (peroxisome proliferator activated receptor alpha)
- Prxl2c (peroxiredoxin like 2C)
- Tmsb4x (thymosin, beta 4, X chromosome)
- Eno1 (enolase 1, alpha non-neuron)
- Ppp2ca (protein phosphatase 2 (formerly 2A), catalytic subunit, alpha isoform)
- Esrrb (estrogen related receptor, beta)
